Organism: Homo sapiens
Source: DSigDB
Evidence: text mining of abstracts

Genes named with it (32):
- ABCG2 (ATP binding cassette subfamily G member 2 (JR blood group)): PMID 24107928, 24297888, 22845311, 24865254, 21630681, 20147974
- ATP8A2 (ATPase phospholipid transporting 8A2): PMID 22173446, 24787133, 20152788, 21630681, 23279183, 21264348
- AURKB (aurora kinase B): PMID 23990314, 20814789, 24066723, 20684746, 20425399, 22519766
- AURKC (aurora kinase C): PMID 20145140, 20145140, 23962445, 23962445, 22829191, 24155950
- BBS9 (Bardet-Biedl syndrome 9): PMID 22857863, 22036594, 24013127, 24333704, 22987603
- BCR (BCR activator of RhoGEF and GTPase): PMID 22517301, 20597967, 21717440, 23180974, 20028401, 22956142
- CASP3 (caspase 3): PMID 20132660, 24586514, 23363745, 24407160, 24155950
- CD34 (CD34 molecule): PMID 21478667, 22182920, 20224640, 23213550, 20147974, 22089930
- CDT1 (chromatin licensing and DNA replication factor 1): PMID 24472814, 23103446, 23103446, 23103446, 23277288, 24107928
- CYGB (cytoglobin): PMID 21184622, 24878063, 23374617, 21827214, 24713129
- CYP2C8 (cytochrome P450 family 2 subfamily C member 8): PMID 24476576, 21184622, 23629743, 24819355, 24819355, 24713129
- DDR2 (discoidin domain receptor tyrosine kinase 2): PMID 23942795, 21792346, 21792346, 23459373, 21599631, 24804581
- EPHB2 (EPH receptor B2): PMID 24590311, 22169110, 22858987, 20143399, 22285507, 21251937
- GYPE (glycophorin E (MNS blood group)): PMID 20814789, 24066723, 21235620, 23609856, 23609856, 24650752
- HLP (hyperkeratosis lenticularis perstans): PMID 24476576, 21419933, 20702754, 20684746, 23629743, 24819355
- HPD (4-hydroxyphenylpyruvate dioxygenase): PMID 21598241, 23180974, 22612329, 21419934, 21273596, 24691568
- IFNA17 (interferon alpha 17): PMID 20071983, 22564553, 22937303, 20221270, 20640942
- IL3 (interleukin 3): PMID 24041577, 21233313, 21220747, 24091670, 21299849, 22089930
- IL6 (interleukin 6): PMID 23114643, 22641092, 23787115, 21188449, 21659722
- KIT (KIT proto-oncogene, receptor tyrosine kinase): PMID 21456006, 22430048, 23612033, 22068222, 24662807, 20442311
- MAPK3 (mitogen-activated protein kinase 3): PMID 23576291, 23576291, 19922818, 24786396, 21299849, 22662203
- MRC1 (mannose receptor C-type 1): PMID 24333114, 23291359, 21258186, 22730663, 24832371, 22065971
- MTOR (mechanistic target of rapamycin kinase): PMID 24403861, 20942869, 24091670, 24878063, 24100660, 24349524
- PDGFRA (platelet derived growth factor receptor alpha): PMID 22430048, 22348015, 19922818, 22065192, 21419931, 20806817
- PDGFRB (platelet derived growth factor receptor beta): PMID 23055606, 20579391, 24057647, 22119758, 21599631, 21419932
- PHETA1 (PH domain containing endocytic trafficking adaptor 1): PMID 23052406, 22023530, 23300151, 22157807, 21732337, 24396109
- SLC22A1 (solute carrier family 22 member 1): PMID 21886172, 20147974, 20147974, 21252289, 25087954
- SRC (SRC proto-oncogene, non-receptor tyrosine kinase): PMID 23049365, 24420842, 23112129, 22089930, 20806817, 19890374
- STAT3 (signal transducer and activator of transcription 3): PMID 22209738, 21892207, 22516066, 24472312, 24155950
- TPM3 (tropomyosin 3): PMID 21299457, 21903413, 21908430, 24989279, 20028401, 23055606
- TRAF3 (TNF receptor associated factor 3): PMID 24950332, 23483799, 20388735, 20597967, 24053143, 22633167
- TSC1 (TSC complex subunit 1): PMID 21299458, 24173684, 23818358, 21297225, 24091144, 21727212

Compound: Nilotinib
